purine ribonucleotide binding
Xenopus laevis, Gene Ontology annotations

Binding to a purine ribonucleotide, any compound consisting of a purine ribonucleoside that is esterified with (ortho)phosphate or an oligophosphate at any hydroxyl group on the ribose moiety.

Identifier: GO:0032555
Parent terms: is a purine nucleotide binding; is a ribonucleotide binding
Child terms with annotated genes: adenyl ribonucleotide binding (1439); guanyl ribonucleotide binding (447)
Aspect: molecular function
Further genes annotated only to more specific terms: 1877
Evidence codes: IEA electronic annotation

Genes annotated directly (2):
- dapk1.L (death associated protein kinase 1 L homeolog): enables, IEA
- dapk1.S (death associated protein kinase 1 S homeolog): enables, IEA
